Warburg micro syndrome 1
Rattus norvegicus, Alliance of Genome Resources disease annotations

A Warburg micro syndrome characterized by microcephaly, microphthalmia, microcornea, congenital cataracts, optic atrophy, cortical dysplasia, in particular corpus callosum hypoplasia, severely impaired intellectual development, spastic diplegia, and hypogonadism that has material basis in autosomal recessive inheritance of homozygous or compound heterozygous mutation in the RAB3GAP1 gene on chromosome 2q21.

Identifier: DOID:0110716
Synonyms: Micro Syndrome 1; WARBM1
Parent terms: is a Warburg micro syndrome
Evidence codes: IEA electronic annotation

Associated genes (1):
- Rab3gap1 (RAB3 GTPase activating protein catalytic subunit 1): implicated via orthology, IEA based on RAB3GAP1 (Hsa)
